Organism: Homo sapiens
Source: DSigDB
Evidence: ChEMBL activity

Targets (2):
- DRD1 (dopamine receptor D1): Potency 12589.3 nM
- MTOR (mechanistic target of rapamycin kinase): Potency 14689.2 nM

Compound: Clemastinum
